Gene list: SNTG2
Species: Homo sapiens
Database: Harmonizome dataset Pathway Commons Protein-Protein Interactions
Description: syntrophin, gamma 2. This gene encodes a protein belonging to the syntrophin family. Syntrophins are cytoplasmic peripheral membrane proteins that bind to components of mechanosenstive sodium channels and the extreme carboxy-terminal domain of dystrophin and dystrophin-related proteins. The PDZ domain of this protein product interacts with a protein component of a mechanosensitive sodium channel that affects channel gating. Absence or reduction of this protein product has been associated with Duchenne muscular dystrophy. There is evidence of alternative splicing yet the full-length nature of these variants has not been described. [provided by RefSeq, Jul 2008] (NCBI Entrez Gene Database, 54221)
Link: http://www.ncbi.nlm.nih.gov/gene/54221
Set type: interacting protein
Association: protein-protein associations from low-throughput or high-throughput protein-protein interaction data
Measurement: association by data aggregation

Genes (5):
DTNA, ADGRB1, DMD, SCN5A, DTNB
